Organism: Drosophila melanogaster
Source: Gene Ontology annotations
Aspect: biological process
Evidence codes: IMP mutant phenotype

Genes annotated directly (2):
- al (aristaless): involved in, IMP PMID:15680373
- C15 (C15): involved in, IMP PMID:15680373

GO term: elongation of arista core
The increase in length of the aristal core. The arista is the terminal segment of the antenna and consists of a central core and a series of lateral extensions.
Identifier: GO:0035015
Parent terms: is a developmental growth involved in morphogenesis; part of antennal morphogenesis
